Gene list: GOBP_POSITIVE_REGULATION_OF_PROTEIN_IMPORT_INTO_NUCLEUS
Species: Homo sapiens
Database: MSigDB 2026.2.Hs, GO biological process
Description: positive regulation of protein import into nucleus
Exact source: GO:0042307

Members (36):
- CHP2 (calcineurin like EF-hand protein 2)
- HDAC3 (histone deacetylase 3)
- IPO5 (importin 5)
- JAK2 (Janus kinase 2)
- HSP90AA1 (heat shock protein 90 alpha family class A member 1)
- UBR5 (ubiquitin protein ligase E3 component n-recognin 5)
- FAM170A (family with sequence similarity 170 member A)
- JUP (junction plakoglobin)
- ECT2 (epithelial cell transforming 2)
- PIK3R1 (phosphoinositide-3-kinase regulatory subunit 1)
- TGFB1 (transforming growth factor beta 1)
- PRKCD (protein kinase C delta)
- AKT1 (AKT serine/threonine kinase 1)
- CDK1 (cyclin dependent kinase 1)
- RAN (RAN, member RAS oncogene family)
- FLNA (filamin A)
- CDH1 (cadherin 1)
- XBP1 (X-box binding protein 1)
- DMAP1 (DNA methyltransferase 1 associated protein 1)
- PIK3R2 (phosphoinositide-3-kinase regulatory subunit 2)
- BAG3 (BAG cochaperone 3)
- ZPR1 (ZPR1 zinc finger)
- EP300 (EP300 lysine acetyltransferase)
- HCLS1 (hematopoietic cell-specific Lyn substrate 1)
- SMAD3 (SMAD family member 3)
- LEP (leptin)
- EFCAB7 (EF-hand calcium binding domain 7)
- RBM22 (RNA binding motif protein 22)
- ZIC1 (Zic family zinc finger 1)
- MAVS (mitochondrial antiviral signaling protein)
- HYAL2 (hyaluronidase 2)
- TARDBP (TAR DNA binding protein)
- TRIM28 (tripartite motif containing 28)
- TPR (translocated promoter region, nuclear basket protein)
- PRKD1 (protein kinase D1)
- ZC3H12A (zinc finger CCCH-type containing 12A)
